# methiothepin

Organism: Homo sapiens
Source: DSigDB
Evidence: PubChem bioassay activity

Targets (21):
- AR (androgen receptor): Potency 29.8493 uM
- ATXN2 (ataxin 2): Potency 14.1254 uM; Potency 22.3872 uM
- CBX1 (chromobox 1): Potency 39.8107 uM
- DRD1 (dopamine receptor D1): Potency 0.3162 uM
- EHMT2 (euchromatic histone lysine methyltransferase 2): Potency 17.7828 uM
- GBA1 (glucosylceramidase beta 1): Potency 17.7828 uM
- GMNN (geminin DNA replication inhibitor): Potency 26.6086 uM
- HTR1A (5-hydroxytryptamine receptor 1A)
- HTR1B (5-hydroxytryptamine receptor 1B)
- HTR1D (5-hydroxytryptamine receptor 1D)
- HTR1E (5-hydroxytryptamine receptor 1E)
- HTR1F (5-hydroxytryptamine receptor 1F)
- HTR2A (5-hydroxytryptamine receptor 2A)
- HTR2B (5-hydroxytryptamine receptor 2B)
- HTR2C (5-hydroxytryptamine receptor 2C)
- HTR5A (5-hydroxytryptamine receptor 5A)
- HTR6 (5-hydroxytryptamine receptor 6)
- HTR7 (5-hydroxytryptamine receptor 7)
- STK33 (serine/threonine kinase 33)
- TDP1 (tyrosyl-DNA phosphodiesterase 1): Potency 6.6838 uM; Potency 7.4993 uM
- VDR (vitamin D receptor): Potency 50.1187 uM
